inactivation of mapk activity
Homo sapiens, Harmonizome dataset GO Biological Process Annotations 2015

Any process that terminates the activity of the active enzyme MAP kinase. (Gene Ontology, GO_0000188)

Link: http://amigo.geneontology.org/amigo/term/GO:0000188
Set type: biological process

Genes (29):
- DUSP9 (dual specificity phosphatase 9)
- DUSP21 (dual specificity phosphatase 21)
- DUSP18 (dual specificity phosphatase 18)
- DUSP8 (dual specificity phosphatase 8)
- PRKCA (protein kinase C alpha)
- DUSP19 (dual specificity phosphatase 19)
- RGS3 (regulator of G protein signaling 3)
- DUSP5 (dual specificity phosphatase 5)
- MBIP (MAP3K12 binding inhibitory protein 1)
- PPP2CA (protein phosphatase 2 catalytic subunit alpha)
- PPP2R1A (protein phosphatase 2 scaffold subunit Aalpha)
- DUSP4 (dual specificity phosphatase 4)
- DUSP10 (dual specificity phosphatase 10)
- DUSP7 (dual specificity phosphatase 7)
- DUSP6 (dual specificity phosphatase 6)
- DUSP22 (dual specificity phosphatase 22)
- CAV1 (caveolin 1)
- RGS4 (regulator of G protein signaling 4)
- SPRED2 (sprouty related EVH1 domain containing 2)
- GPS2 (G protein pathway suppressor 2)
- LAX1 (lymphocyte transmembrane adaptor 1)
- DUSP1 (dual specificity phosphatase 1)
- DUSP3 (dual specificity phosphatase 3)
- GPS1 (G protein pathway suppressor 1)
- SPRED1 (sprouty related EVH1 domain containing 1)
- DUSP2 (dual specificity phosphatase 2)
- DUSP16 (dual specificity phosphatase 16)
- DUSP14 (dual specificity phosphatase 14)
- SPRED3 (sprouty related EVH1 domain containing 3)
